tetanus
Homo sapiens, Harmonizome dataset DISEASES Text-mining Gene-Disease Association Evidence Scores

A primary bacterial infectious disease that results_in prolonged contraction of skeletal muscle fibers, has_material_basis_in Clostridium tetani, which produces tetanospasmin, a neurotoxin, which is carried to the brain and spinal cord, where it binds irreversibly to receptors inhibiting neurotransmission. Damaged upper motor neurons cannot control reflex responses to afferent sensory stimuli. (Experimental Factor Ontology, EFO_0005593)

Set type: disease
Association: gene-disease associations from automated text-mining of biomedical literature
Measurement: association by text-mining

Genes (349):
DPT, VAMP3, VAPA, VAMP2, CD4, NSF, CD79A, VAMP1, IL2, CD86, SNAP23, STX3, CD80, STX4, CD40, PVALB, CD83, ALB, LGALS4, IL4, EIF4G2, GABBR1, CD58, CSF2, CD19,
NAPA, SYN1, GRIA1, MGAM, NELFCD, NGF, SYPL2, TNF, HLA-DRB1, CENPV, YKT6, HLA-A, CD69, CD300C, CD40LG, NANP, MBP, CALM3, HTRA1, CALM2, ANKRD27, CALM1, HSPD1, CD27, LGMN,
ZP3, SV2A, IGHV3-30, CCR7, HLA-B, IL1B, IL10, GAD2, CHAT, ERVW-1, ICAM1, CD276, NPTXR, BCHE, STX1A, DNAH8, LYZ, MNT, VAMP8, SYT1, THY1, TRAC, CD2, ITGAL, BDNF,
TSPO, CD38, CD300E, EPN1, TG, SYP, GNRH1, PRPF18, STX1B, GLB1, USE1, IGHV6-1, INS, SV2B, ACE2, VAPB, MYBPC1, PLCG1, RAB3A, FOXP3, PCSK4, CAMK2G, FN1, GRIN2A, GNG8,
IL2RA, CPNE6, KCNJ2, TIMELESS, CSN1S1, TET1, SORBS3, TOX, IFNA1, CTLA4, MICOS13, GRIN2B, SNHG12, TFRC, RHD, MYLK, IGHV3-9, HLA-C, NCAM1, ACHE, ATP11A, CD5, B4GALNT1, LTA, CR1,
SLC13A2, TXN, SYT7, TFDP3, MUC1, IL6, ABTB1, LTB, GRIA3, AGFG1, ITPR1, CD1B, SPMIP8, CTSE, RHCE, AHNAK, PTPN3, MARCHF7, HES5, TLR9, MYLK2, IL5, GRIP1, ICAM3, DAZAP2,
CCL28, TGFB1, GTPBP6, TNNT1, GRM5, CDR2, DHRS2, SDC3, ADCY2, TF, SOS1, SYT3, TDRD6, TLCD3A, ITPR3, CTSS, DPP4, FBXO3, IL13, IL7R, MIB2, ZFPM1, CCR5, ADGRL2, TNFSF13B,
PRRC2A, KCNJ12, GFAP, HLA-DPB1, LSM2, PPP1R12A, WDR11, CFP, RBM15, MYL4, CTF1, NPR1, GUCY2C, TLR4, RRM1, CLDN11, PRF1, GRM1, RAB21, RYR1, STMN2, CD34, HACD3, ZNF185, CCDC27,
ICA1, TLR2, SPA17, DYNLT4, CHRM5, MYO1G, RYR3, QDPR, LATS1, FUT9, C3, GRIA2, HEXA, CELSR3, SNAP25, ATP6V0A1, CSN2, TGM1, FCER1A, LPO, PMEL, GDNF, SOD1, C5AR1, BICD1,
IL1A, GML, MAP1S, PARP1, CACNA1S, SLC18A2, FCGR1A, SGSM3, PDE4A, APOH, PRDX5, NTS, NBAS, IGHV5-51, OXTR, GPHN, IL7, CGA, CDIPT, TAC1, SCD5, CRLF1, CAND2, SRC, OPRM1,
CD300A, TMPO, ERBB2, CXCR3, FCER2, NGFR, IFNG, FOLH1, SP110, NPL, STX2, CEMP1, ASIP, CIITA, CD1D, NDUFB11, SERPINB6, F2, PRAMEF9, INA, SLC3A2, TAT, CETP, NPS, PLA2G1B,
LAIR2, GBP2, FYN, OSTC, NRGN, UNC13B, ALPP, FOS, MRC1, ZP4, CNR1, ADGRL1, TYR, HLA-DRB4, AVPR2, SST, MDH1, ACKR3, CASZ1, SLC71A1, ADORA1, CTSD, FCGRT, DBH, ENO2,
SELL, CXCL12, PTN, ARPP21, TNNI2, ARHGAP45, FUT4, CNTF, MAP4, UMOD, GLUL, PRDM1, CD209, ALPG, UNC13A, LAG3, RAB8A, ALPL, AKAP5, CHRNA4, DEGS1, NTF3, LAIR1, PDSS1, GAD1,
IMMT, IGHG1, HSPA4, TBX21, PLP1, GZMB, LPP, ALCAM, CD6, C1S, CD93, B3GAT1, DES, HTR3A, ZNF224, SNAP91, CACNA2D4, MAP1B, CD1C, LSM1, F9, GUSB, TSKU, PER1
